Organism: Caenorhabditis elegans
Source: WormEnrichr library GO Molecular Function GeneRIF Predicted zscore
Set type: genes predicted for the term from their co-expression with genes already linked to it

Genes (200):
acl-6, acly-2, acs-13, acs-19, app-1, B0041.5, bath-12, bath-40, bpl-1, C01F1.6, C09D4.4, C14B1.7, C16A11.3, C16A11.5, C17G10.1, C17H12.2, C27F2.7, C30G12.6, C50E3.5, catp-6, cbd-1, ced-3, cept-2, cey-2, cey-3,
cgh-1, chs-1, clk-2, cpb-3, cpg-1, cra-1, csr-1, cye-1, cyld-1, cyp-31A2, D1044.6, dagl-2, dars-2, ddx-19, deps-1, dgtr-1, dna-2, dpf-5, dro-1, drp-1, duo-1, duo-3, efr-3, egg-1, egg-2,
egg-3, eif-2A, elli-1, erfa-3, F23H11.2, F25G6.9, F26F2.7, F26G1.1, F44E7.4, F45F2.10, F54E12.2, F56C9.6, farl-11, fbxa-197, gex-3, gfat-1, gfat-2, gla-3, gld-1, gld-3, gldi-2, gln-5, glp-1, gmps-1, H04D03.2,
herd-1, heri-1, him-3, hpo-40, hrde-1, hrg-14, hsp-90, htp-3, ife-3, ima-1, ima-2, imph-1, inpp-4B, ints-2, K05C4.4, K09D9.12, K11H3.4, K11H3.8, K12D12.5, kars-1, kca-1, kdin-1, klc-1, letm-1, lin-41,
lotr-1, M01F1.8, M116.5, mars-1, memi-1, met-2, mip-1, mip-2, mlst-8, mre-11, msh-6, mspn-1, mtm-6, mut-14, mut-7, nefr-1, nos-1, npp-14, npp-9, nprt-1, nte-1, ntl-2.2, ocrl-1, odr-8, oops-1,
pgap-1, pgl-2, pid-5, pipp-4P, plk-3, pold-1, ppm-1.A, prg-1, prg-2, psme-4, ptc-1, puf-11, puf-3, puf-5, puf-8, qns-1, R05D3.12, R06C7.2, R10H10.7, R119.1, rad-54.L, rde-1, rev-3, rme-2, rmh-1,
rpl-11.1, rpn-5, rrf-3, rskn-1, rtel-1, sart-3, sdha-2, sep-1, smc-6, T04A8.7, T05H10.1, T07C4.3, T09F3.2, T14B4.1, T21B10.3, tag-307, tars-1, tbcd-1, tcc-1, tpp-2, uba-1, ubxn-6, ufd-3, usip-1, usp-4,
vha-7, vps-35, vps-54, vps-8, wago-1, wago-4, wrn-1, xnd-1, xpo-3, xrep-4, Y102A5C.5, Y37H2A.12, Y43F11A.6, Y53C10A.1, Y53C12A.11, Y54E10A.11, Y56A3A.16, Y57A10A.31, Y59A8B.21, Y65A5A.2, ythc-2, zim-3, ZK1236.1, ztf-20, zyg-9

Gene set: acetyltransferase activity (GO:0016407)
